Set: Arthritis, Psoriatic
Species: Homo sapiens
Database: Harmonizome dataset HuGE Navigator Gene-Phenotype Associations
Set type: phenotype
Association: gene-phenotype associations by automated GWAS curation
Measurement: genetic association by text-mining

Genes (265):
ABCF1, ABCG2, ABHD16A, ACE, AFF3, AGER, AGPAT1, AIF1, ATAT1, ATF6B, ATP6V1G2, B3GALT4, BAG6, BAK1, BRD2, BTNL2, C2, C6orf15, C6orf47, CARD14, CCHCR1, CCL21, CCR2, CCR5, CD28,
CDSN, CFB, CLIC1, COL11A2, CSNK2B, CTLA4, CUTA, CXCL8, CYP1A1, CYP2C19, DAXX, DDAH2, DDR1, DDX39B, DHFR, DHX16, DXO, EGF, EGFL8, EHMT2, ERAP1, FBXL19, FCGR2A, FCGR3A, FGF1,
FGF2, FKBPL, FLOT1, GABBR1, GJB2, GNL1, GPANK1, GPSM3, GTF2H4, HCP5, HFE, HLA-A, HLA-B, HLA-C, HLA-DMA, HLA-DMB, HLA-DOA, HLA-DOB, HLA-DPA1, HLA-DPB1, HLA-DQA1, HLA-DQA2, HLA-DQB1, HLA-DRA, HLA-DRB1,
HLA-DRB3, HLA-E, HLA-F, HLA-G, HSD17B8, HSPA1A, HSPA1B, HSPA1L, IER3, IFNG, IFNLR1, IL10, IL12A, IL12B, IL12RB1, IL13, IL17A, IL17RA, IL1A, IL1B, IL1R1, IL1RN, IL2, IL23A, IL23R,
IL36A, IL36RN, IL37, IL4, IL4R, IL6, IP6K3, IRAK1, ITPR3, KIF5A, KIFC1, KIR2DL1, KIR2DL2, KIR2DL3, KIR2DL4, KIR2DL5A, KIR2DL5B, KIR2DP1, KIR2DS1, KIR2DS2, KIR2DS3, KIR2DS4, KIR2DS5, KIR3DL1, KIR3DL2,
KIR3DL3, KIR3DP1, KIR3DS1, LCE1C, LCE3B, LCE3C, LEMD2, LINC00336, LOC100287329, LSM2, LST1, LTA, LY6G5B, LY6G5C, LY6G6C, LY6G6F, MCCD1, MDC1, MDM2, MEFV, MICA, MICB, MIR146A, MLN, MOG,
MPIG6B, MSH5, MTHFR, MUC21, MUCL3, NELFE, NFKB1, NFKBIA, NFKBIL1, NLRP3, NOD2, NOS2, NOTCH4, NRM, OR11A1, OR12D2, OR12D3, OR14J1, OR2B3, OR2H1, OR2H2, OR2J2, OR2J3, OR2W1, OR5V1,
PBX2, PFDN6, PHF1, POLR1H, POU5F1, PPARG, PPP1R10, PPP1R11, PPP1R18, PPT2, PRR3, PRRC2A, PRRT1, PSMA6, PSMB8, PSMB9, PSORS10, PSORS1C1, PSORS1C2, PSORS4, PSORS5, PSTPIP1, PTPN22, PTTG1, REL,
RFC1, RGL2, RING1, RNF114, RNF39, RNF5, RPP21, RPS18, RUNX1, RXRB, SAPCD1, SFTA2, SKIC2, SLC22A4, SLC22A5, SLC39A7, SLC44A4, SMARCA4, SNHG32, SOD2, STAT3, STAT4, SYNGAP1, TAP1, TAP2,
TAPBP, TCF19, TNF, TNFAIP3, TNFRSF10A, TNFRSF11A, TNFRSF11B, TNFRSF1A, TNFRSF1B, TNFSF11, TNFSF15, TNIP1, TNXB, TP53, TRAF3IP2, TRIM10, TRIM15, TRIM26, TRIM27, TRIM31, TRIM39, TRIM40, TSBP1, TSC1, TUBB,
UBD, UQCC2, VARS1, VARS2, VDR, VEGFA, VPS52, VWA7, WDR46, WHR1, ZBTB12, ZBTB22, ZBTB9, ZFP57, ZNF311
